Organism: Homo sapiens
Source: Rat Genome Database disease ontology annotations
Evidence codes: IAGP association of genotype and phenotype

Genes annotated directly (1):
- STAB1 (stabilin 1): IAGP from OMIM; IAGP from ClinVar PMID:25741868

Disease: ISOLATED HYPERFERRITINEMIA
This disease is an autosomal recessive condition characterized by increased serum ferritin levels in the absence of iron overload or other clinical symptoms.
Identifier: DOID:9008122
Synonyms: HRFT
Parent terms: is a Hyperferritinemia
